# outer dynein arm

Organism: Drosophila melanogaster
Source: FlyBase phenotype annotations (phenotypic class, or the anatomical structure affected)

Genes whose perturbation gives this phenotype (2):
- wam (wampa): wam<KO> (absent, male) PMID:32387369
- Dnaaf4 (Dynein axonemal assembly factor 4): Dnaaf4<null> (adult stage) PMID:35873488
